Organism: Candida albicans SC5314
Source: Gene Ontology annotations
Aspect: biological process
Evidence codes: IBA biological aspect of ancestor; IEA electronic annotation; IMP mutant phenotype; ISA sequence alignment; ISS sequence or structural similarity

Genes annotated directly (10):
- CHK1 (Chk1p): acts upstream of or within, IEA; ISS PMID:10411270; ISS PMID:9639313 | involved in, IBA
- PTP2 (tyrosine protein phosphatase): acts upstream of or within, IMP PMID:39715274
- PTP3 (tyrosine protein phosphatase): acts upstream of or within, IMP PMID:39715274
- RIM15 (protein kinase): acts upstream of or within, IEA
- SKN7 (kinase-regulated stress-responsive transcription factor): acts upstream of or within, IEA; ISS PMID:10923027
- SLN1 (Sln1p): involved in, IBA
- SRR1 (Srr1p): acts upstream of or within, IMP PMID:23584995; IEA; ISA PMID:21841121 | involved in, IBA
- SSK1 (mitogen-activated protein kinase kinase kinase): acts upstream of or within, IMP PMID:39715274; IEA; ISS PMID:10487927
- TRX1 (thioredoxin): acts upstream of or within, IMP PMID:39715274
- YPD1 (Ypd1p): acts upstream of or within, IMP PMID:39715274 | involved in, IBA

Further genes annotated to more specific terms (1):
- NIK1 (Nik1p)

GO term: phosphorelay signal transduction system
A conserved series of molecular signals found in prokaryotes and eukaryotes; involves autophosphorylation of a histidine kinase and the transfer of the phosphate group to an aspartate that then acts as a phospho-donor to response regulator proteins.
Identifier: GO:0000160
Synonyms: histidyl-aspartyl phosphorelay
Parent terms: is a intracellular signal transduction
Child terms with annotated genes: osmosensory signaling via phosphorelay pathway (3)
